Pathway: IL1
Species: Homo sapiens
Database: NetPath, Enrichment Map gene sets

Genes (41):
- ATF2 (activating transcription factor 2)
- CHUK (component of inhibitor of nuclear factor kappa B kinase complex)
- DOK1 (docking protein 1)
- ELP1 (elongator acetyltransferase complex subunit 1)
- FBXW5 (F-box and WD repeat domain containing 5)
- IKBKB (inhibitor of nuclear factor kappa B kinase subunit beta)
- IL1A (interleukin 1 alpha)
- IL1B (interleukin 1 beta)
- IL1R1 (interleukin 1 receptor type 1)
- IL1R2 (interleukin 1 receptor type 2)
- IL1RN (interleukin 1 receptor antagonist)
- IRAK1 (interleukin 1 receptor associated kinase 1)
- IRAK2 (interleukin 1 receptor associated kinase 2)
- IRAK3 (interleukin 1 receptor associated kinase 3)
- IRAK4 (interleukin 1 receptor associated kinase 4)
- JUN (Jun proto-oncogene, AP-1 transcription factor subunit)
- MAP2K3 (mitogen-activated protein kinase kinase 3)
- MAP2K6 (mitogen-activated protein kinase kinase 6)
- MAP3K14 (mitogen-activated protein kinase kinase kinase 14)
- MAP3K2 (mitogen-activated protein kinase kinase kinase 2)
- MAPK1 (mitogen-activated protein kinase 1)
- MAPK14 (mitogen-activated protein kinase 14)
- MAPK3 (mitogen-activated protein kinase 3)
- MAPK8 (mitogen-activated protein kinase 8)
- MAPK9 (mitogen-activated protein kinase 9)
- MYD88 (MYD88 innate immune signal transduction adaptor)
- NFKB1 (nuclear factor kappa B subunit 1)
- NFKBIA (NFKB inhibitor alpha)
- PELI1 (pellino E3 ubiquitin protein ligase 1)
- PIK3R1 (phosphoinositide-3-kinase regulatory subunit 1)
- PIK3R2 (phosphoinositide-3-kinase regulatory subunit 2)
- PPP6C (protein phosphatase 6 catalytic subunit)
- RB1 (RB transcriptional corepressor 1)
- REL (REL proto-oncogene, NF-kB subunit)
- RELA (RELA proto-oncogene, NF-kB subunit)
- SOD1 (superoxide dismutase 1)
- TAB1 (TGF-beta activated kinase 1 (MAP3K7) binding protein 1)
- TAB3 (TGF-beta activated kinase 1 (MAP3K7) binding protein 3)
- TRAF6 (TNF receptor associated factor 6)
- UBE2N (ubiquitin conjugating enzyme E2 N)
- UBE2V1 (ubiquitin conjugating enzyme E2 V1)
